Charcot-Marie-Tooth disease axonal type 2O
Homo sapiens, Rat Genome Database disease ontology annotations

A Charcot-Marie-Tooth disease type 2 that has material basis in heterozygous mutation in the DYNC1H1 gene on chromosome 14q32.

Identifier: DOID:0110175
Synonyms: autosomal dominant Charcot-Marie-Tooth disease type 2O; Charcot-Marie-Tooth disease, axonal, autosomal dominant, type 2O; Charcot-Marie-Tooth neuropathy, axonal, type 2O; CMT2O
Parent terms: is a Charcot-Marie-Tooth disease type 2; is a autosomal dominant disease
Evidence codes: IAGP association of genotype and phenotype; ISS sequence or structural similarity

Genes annotated directly (4):
- LOC126862060: IAGP from ClinVar PMID:28492532
- DYNC1H1 (dynein cytoplasmic 1 heavy chain 1): IAGP from ClinVar; IAGP from OMIM; IAGP from ClinVar PMID:10862709; 24 more
- ASPG (asparaginase): IAGP from ClinVar PMID:28492532
- HSP90AA1 (heat shock protein 90 alpha family class A member 1): IAGP from ClinVar PMID:28492532
